# Hypohidrotic ectodermal dysplasia

Organism: Homo sapiens
Source: Enrichr library Rare Diseases GeneRIF Gene Lists
Set type: genes associated with a disease
Resource: https://www.ncbi.nlm.nih.gov/gene/about-generif

Genes (14):
AXIN2, EDA, EDAR, EDARADD, IKBKG, IL2, KDF1, MAP3K7, MSX1, PAX9, TAB2, TLR9, TRAF6, WNT10A
